RAD4
Saccharomyces cerevisiae, YeastEnrichr library GO Biological Process 2018

Set type: genes annotated to a Gene Ontology biological process

Genes (32):
ARP4 ARP8 CTF4 DDC1 ECO1 EXO1 EXO5 HRR25 KRE29 MMS1 MMS2 MRC1 NHP10 OGG1 POL1 POL2 POL3 POL30 POL31 POL32 POL4 RAD5 RRD1 SCC4 SRS2
SWC4 TOR1 TOR2 UBC13 XRS2 YAF9 YEN1
